RO3200935-000
Homo sapiens, Probes & Drugs

Targets (15):
- TNK1 (tyrosine kinase non receptor 1): inhibitor; biochemical pActivity 6.44
- MAPK11 (mitogen-activated protein kinase 11): inhibitor; biochemical pActivity 5.85
- MAPK14 (mitogen-activated protein kinase 14): biochemical pActivity 6.14; cellular pActivity 5.18
- PRKAG1 (protein kinase AMP-activated non-catalytic subunit gamma 1): inhibitor; biochemical pActivity 6.94
- EPHB4 (EPH receptor B4): inhibitor; biochemical pActivity 6.06
- MAPK9 (mitogen-activated protein kinase 9): inhibitor; biochemical pActivity 5.71
- EPHB2 (EPH receptor B2): inhibitor; biochemical pActivity 5.88
- GAK (cyclin G associated kinase): inhibitor; biochemical pActivity 5.89
- TNK2 (tyrosine kinase non receptor 2): inhibitor; biochemical pActivity 6.21
- SRC (SRC proto-oncogene, non-receptor tyrosine kinase): inhibitor; biochemical pActivity 5.99
- PRKCQ (protein kinase C theta): inhibitor; biochemical pActivity 6.98
- ERCC2 (ERCC excision repair 2, TFIIH core complex helicase subunit): inhibitor; biochemical pActivity 5.93
- ATM (ATM serine/threonine kinase): inhibitor; biochemical pActivity 6.74
- RPS6KA6 (ribosomal protein S6 kinase A6): inhibitor; biochemical pActivity 5.99
- PIK3CD (phosphatidylinositol-4,5-bisphosphate 3-kinase catalytic subunit delta): inhibitor; biochemical pActivity 7.0
